# CCCCUCU

Organism: Arabidopsis thaliana
Source: miEAA, miRBase Seed family mature

microRNAs (1):
- ath-miR853
